Organism: Saccharomyces cerevisiae
Source: YeastEnrichr library GO Biological Process 2018
Set type: genes annotated to a Gene Ontology biological process

Genes (12):
- PRP8 (U4/U6-U5 snRNP complex subunit PRP8)
- CDC40 (Cdc40p)
- PRP39 (Prp39p)
- PRP42 (mRNA splicing protein PRP42)
- PRP28 (mRNA splicing protein PRP28)
- NAM8 (Nam8p)
- SKY1 (serine/threonine protein kinase SKY1)
- RIE1 (Rie1p)
- PRP9 (SF3a splicing factor complex subunit PRP9)
- YHC1 (Yhc1p)
- LUC7 (Luc7p)
- ISY1 (Isy1p)

Gene set: mRNA splice site selection (GO:0006376)
